Gene set: RREB1
Species: Homo sapiens
Database: Harmonizome dataset JASPAR Predicted Transcription Factor Targets
Description: ras responsive element binding protein 1. The protein encoded by this gene is a zinc finger transcription factor that binds to RAS-responsive elements (RREs) of gene promoters. It has been shown that the calcitonin gene promoter contains an RRE and that the encoded protein binds there and increases expression of calcitonin, which may be involved in Ras/Raf-mediated cell differentiation. Multiple transcript variants encoding several different isoforms have been found for this gene. [provided by RefSeq, Dec 2009] (NCBI Entrez Gene Database, 6239)
Link: http://www.ncbi.nlm.nih.gov/gene/6239
Set type: transcription factor
Association: target gene-transcription factor associations predicted using known transcription factor binding site motifs
Measurement: association by computational motif search

Genes (35):
ATP6V1G2-DDX39B, BRD2, CYP21A2, DDX39B, EHMT2, FCGR1BP, FLOT1, GNL1, GPHRB, GTPBP6, HCG26, HCP5, HLA-E, LINC00685, LOC401242, LSM2, MILR1, MIR3648-1, MIR3687-1, NBPF14, NEU1, PRRC2A, REXO1L1P, REXO1L2P, RFLNB,
RNF39, SLC25A26, TCF19, TNF, TNXB, TRIM26, TRIM40, VARS1, WASHC2A, ZFP57
